# meningitis

Organism: Rattus norvegicus
Source: Alliance of Genome Resources disease annotations
Evidence codes: IEA electronic annotation; IEP expression pattern

A central nervous system disease that is characterized by an inflammation of the pia-arachnoid meninges. It can be caused by growth of bacteria, fungi, or parasites within the subarachnoid space or by the growth of bacteria or viruses within the meningeal or ependymal cells.

Associated genes (7):
- Chi3l1 (chitinase 3 like 1): marker, IEP PMID:29391024
- Gstp1 (glutathione S-transferase pi 1): marker via orthology, IEA based on GSTP1 (Hsa)
- Hcn1 (hyperpolarization-activated cyclic nucleotide-gated potassium channel 1): marker, IEP PMID:19409968
- Hcn2 (hyperpolarization activated cyclic nucleotide gated potassium and sodium channel 2): marker, IEP PMID:19409968
- Igf2 (insulin-like growth factor 2): marker via orthology, IEA based on IGF2 (Hsa)
- Plau (plasminogen activator, urokinase): marker via orthology, IEA based on PLAU (Hsa)
- Plaur (plasminogen activator, urokinase receptor): marker via orthology, IEA based on PLAUR (Hsa)

Further genes annotated to more specific terms (38):
- Ntrk2 (neurotrophic receptor tyrosine kinase 2)
- Aif1 (allograft inflammatory factor 1)
- Tlr4 (toll-like receptor 4)
- Serping1 (serpin family G member 1)
- Parp1 (poly (ADP-ribose) polymerase 1)
- S100b (S100 calcium binding protein B)
- Lgals3 (galectin 3)
- Il6 (interleukin 6)
- Nod2 (nucleotide-binding oligomerization domain containing 2)
- Ache (acetylcholinesterase)
- Cd46 (CD46 molecule)
- Il4r (interleukin 4 receptor)
- Camp (cathelicidin antimicrobial peptide)
- Cd46l1 (CD46 molecule like 1)
- Bdnf (brain-derived neurotrophic factor)
- Lgals9 (galectin 9)
- Tnf (tumor necrosis factor)
- Irak4 (interleukin-1 receptor-associated kinase 4)
- Tlr2 (toll-like receptor 2)
- Mmp2 (matrix metallopeptidase 2)
- Crp (C-reactive protein)
- Bche (butyrylcholinesterase)
- Trem1 (triggering receptor expressed on myeloid cells 1)
- Adam17 (ADAM metallopeptidase domain 17)
- Fcgr2a (Fc gamma receptor 2A)
- Marco (macrophage receptor with collagenous structure)
- Cxcl1 (C-X-C motif chemokine ligand 1)
- Fcgr2al1 (Fc gamma receptor 2A like 1)
- Mbl2 (mannose binding lectin 2)
- Rela (RELA proto-oncogene, NF-kB subunit)
- Cysltr2 (cysteinyl leukotriene receptor 2)
- Mmp13 (matrix metallopeptidase 13)
- Mir146a (microRNA 146a)
- Pdcd1 (programmed cell death 1)
- Cysltr1 (cysteinyl leukotriene receptor 1)
- Ngf (nerve growth factor)
- Cd274 (CD274 molecule)
- Mmp9 (matrix metallopeptidase 9)

Identifier: DOID:9471
Synonyms: meningitides; pachymeningitides; pachymeningitis
Parent terms: is a central nervous system disease; is a Inflammation
Child terms with annotated genes: meningoencephalitis (1); fungal meningitis (3); bacterial meningitis (35)
